Organism: Homo sapiens
Source: DSigDB
Evidence: PubChem bioassay activity

Targets (8):
- NFE2L2 (NFE2 like bZIP transcription factor 2): Potency 16.3601 uM
- AR (androgen receptor): Potency 9.5205 uM; Potency 11.8832 uM; Potency 18.8336 uM; Potency 21.3138 uM
- ESR1 (estrogen receptor 1): Potency 7.4978 uM; ER Potency (uM) 8.09594 uM; ER Potency (uM) 18.8336 uM; Potency 26.6032 uM
- TDP1 (tyrosyl-DNA phosphodiesterase 1): Potency 5.3091 uM; Potency 14.9631 uM
- DRD1 (dopamine receptor D1)
- NR3C1 (nuclear receptor subfamily 3 group C member 1): Potency 26.8325 uM
- DRD3 (dopamine receptor D3)
- CYP19A1 (cytochrome P450 family 19 subfamily A member 1): Potency 29.8493 uM; Potency 33.4915 uM

Compound: NEFAZODONE HYDROCHLORIDE
